# sodium ion import across plasma membrane

Organism: Bos taurus
Source: Gene Ontology annotations
Aspect: biological process
Evidence codes: IBA biological aspect of ancestor; IEA electronic annotation

The directed movement of sodium ions from outside of a cell, across the plasma membrane and into the cytosol.

Genes annotated directly (2):
- SLC9A1 (solute carrier family 9 member A1): involved in, IBA; IEA
- SLC9A3 (solute carrier family 9 member A3): involved in, IBA; IEA

Genes annotated directly: involved in, IEA (11):
- SCNN1B (sodium channel epithelial 1 subunit beta)
- SCN5A (sodium voltage-gated channel alpha subunit 5)
- HCN2 (hyperpolarization activated cyclic nucleotide gated potassium and sodium channel 2)
- SCNN1A (sodium channel epithelial 1 subunit alpha)
- SLC5A1 (solute carrier family 5 member 1)
- HCN4 (hyperpolarization activated cyclic nucleotide gated potassium channel 4)
- TRPM4 (transient receptor potential cation channel subfamily M member 4)
- SLC5A6 (solute carrier family 5 member 6)
- SLC6A1 (solute carrier family 6 member 1)
- SLC8A1 (solute carrier family 8 member A1)
- SCNN1G (sodium channel epithelial 1 subunit gamma)

Genes annotated directly: involved in, IBA (4):
- SLC9A2 (solute carrier family 9 member A2)
- SLC9C1 (solute carrier family 9 member C1)
- SLC9A5 (solute carrier family 9 member A5)
- SLC9A4 (solute carrier family 9 member A4)

Identifier: GO:0098719
Synonyms: sodium import; sodium ion import into cell
Parent terms: is a sodium ion transmembrane transport; is a inorganic cation import across plasma membrane
